Organism: Mus musculus
Source: SMPDB, Enrichment Map gene sets
Note: members projected from human orthologs

Genes (25):
- Chrnb2 (cholinergic receptor nicotinic beta 2 subunit)
- Atp1a1 (ATPase, Na+/K+ transporting, alpha 1 polypeptide)
- Cacnb1 (calcium channel, voltage-dependent, beta 1 subunit)
- Pcsk2 (proprotein convertase subtilisin/kexin type 2)
- Atp1b3 (ATPase, Na+/K+ transporting, beta 3 polypeptide)
- Cacna1a (calcium channel, voltage-dependent, P/Q type, alpha 1A subunit)
- Chrna4 (cholinergic receptor, nicotinic, alpha polypeptide 4)
- Scn10a (sodium channel, voltage-gated, type X, alpha)
- Grin2a (glutamate receptor, ionotropic, NMDA2A (epsilon 1))
- Slc6a2 (solute carrier family 6 (neurotransmitter transporter, noradrenalin), member 2)
- Oprm1 (opioid receptor, mu 1)
- Slc6a4 (solute carrier family 6 (neurotransmitter transporter, serotonin), member 4)
- Atp1a2 (ATPase, Na+/K+ transporting, alpha 2 polypeptide)
- Atp1b2 (ATPase, Na+/K+ transporting, beta 2 polypeptide)
- Scn1b (sodium channel, voltage-gated, type I, beta)
- Grin1 (glutamate receptor, ionotropic, NMDA1 (zeta 1))
- Adra1a (adrenergic receptor, alpha 1a)
- Atp1b1 (ATPase, Na+/K+ transporting, beta 1 polypeptide)
- Cacna2d2 (calcium channel, voltage-dependent, alpha 2/delta subunit 2)
- Drd1 (dopamine receptor D1)
- Htr1a (5-hydroxytryptamine (serotonin) receptor 1A)
- Atp1a3 (ATPase, Na+/K+ transporting, alpha 3 polypeptide)
- Kcnd2 (potassium voltage-gated channel, Shal-related family, member 2)
- Slc6a3 (solute carrier family 6 (neurotransmitter transporter, dopamine), member 3)
- Pomc (pro-opiomelanocortin-alpha)

Pathway: Ethylmorphine Action Pathway
Identifier: SMP0000681
